microRNA set: ST7-AS1
Species: Homo sapiens
Database: miEAA, NPInter mature

microRNAs (1):
hsa-miR-106a-3p
